# Duodenal Ulcer

Organism: Homo sapiens
Source: DisGeNET, curated associations
Class: Disease or Syndrome

Associated genes (6):
- PSCA (prostate stem cell antigen): score 0.46; CTD; 1 papers
- ABO (ABO, alpha 1-3-N-acetylgalactosaminyltransferase and alpha 1-3-galactosyltransferase): score 0.43; CTD; 1 papers
- PLA2G4A (phospholipase A2 group IVA): score 0.41; CTD; 1 papers
- TGFB1 (transforming growth factor beta 1): score 0.32; CTD; 1 papers
- NOS2 (nitric oxide synthase 2): score 0.30; CTD; 2 papers
- PTGS2 (prostaglandin-endoperoxide synthase 2): score 0.30; CTD; 1 papers

UMLS: C0013295
